glycerol-3-phosphate metabolic process
Candida tropicalis MYA-3404, Gene Ontology annotations

The chemical reactions and pathways involving glycerol-3-phosphate, a phosphoric monoester of glycerol.

Identifier: GO:0006072
Synonyms: glycerol-3-phosphate metabolism
Parent terms: is a alditol phosphate metabolic process
Child terms with annotated genes: glycerol-3-phosphate catabolic process (2)
Aspect: biological process
Evidence codes: IEA electronic annotation

Genes annotated directly: acts upstream of or within, IEA (5):
GPD2 CTRG_03777 CTRG_03776 GPD1 GUT1
